Transcription factor: ZNF317 (zinc finger protein 317)
Species: Homo sapiens
Database: ChEA3 tissue library, muscle
Content: genes co-expressed with the factor in samples of this tissue

Co-expressed genes (300):
QRICH1 SMG8 ZNF473 GPR156 IL23A HPCA CHST8 POU3F1 VN2R19P AC010522.1 CAPSL H2BP2 RP11-318A15.7 PRSS57 TUBBP1 MSGN1 HBZ MARK3P3 RETN CR1L LONRF2P2 RP11-342F17.2 RP11-347H15.2 RP11-259P6.3 RP11-589N15.1
RP1-261G23.4 RP11-1K3.1 OR7E148P AC006427.2 TMCC1P1 ZSCAN23 PCMTD1P7 EXOC5P1 SCGN DNAJB5P1 RP5-874C20.8 TRGV10 XXBAC-BPG248L24.12 RP11-511I11.1 TRIM62 CTD-2213F21.1 CYP2D7 ZNF696 RP11-729L2.2 SYS1-DBNDD2 RP5-1132H15.3 SEPTIN7P3 GSTA9P C2CD4B F9
TRAF2 FOXD4L1 ZNF474 AL358852.1 CCDC134 TEX22 IP6K2 EPHX3 FRMPD2B FDXACB1 CTD-2349B8.1 TRAIP PMS2P2 AD000671.6 CD80 UBAP2L ADGRE3 CFAP20 RP11-475E11.9 BRD2 C9 RBAK-RBAKDN SDR16C5 KDM4D ZBED8L
RP11-567M21.3 CACYBPP2 RP5-875O13.7 C19orf81 SEC24C RPS3P7 PANO1 C8orf44-SGK3 ZNF77 C19orf44 MRGBP RCC1 AC003002.4 RP11-490K7.4 WRAP53 P2RY12 SMIM21 TOP1 MED1 KLHL35 CCRL2 ZNF263 SLC16A14 CCDC142 AC018755.18
HOXA10-HOXA9 BCL10 DDX31 RNF4 SFTPA1 ADGRF3 CYP2C8 MIEF1 CDPF1 H2AC25 TMEM79 ZNF749 RP11-301M17.1 EIF4A1 RFESD CCDC188 ATRIP FRMD7 SIRT6 BRPF1 S100A12 MED30 ANKRD34A BFAR ZNF628
P2RY11 UBE2C ODAD4 RBM14-RBM4 CBX8 RANBP1 CDC42SE1 POLDIP3 RP11-1305N21.3 P2RY13 THAP12P7 DKC1 GYPB HNRNPF RP11-174O3.3 CCNB3 B9D1 IP6K1 PPRC1 IST1 RP1-169K13.3 H4C9 GATAD2A ELF1 DDX39A
ZNF311 AGAP14P B4GALT3 NPM1P14 FAF2 NOP58 MAGED4 H1-12P C10orf55 EIF4A3 ARHGEF18 FOXO3B PMS2P7 ZNF730 NOP2 ZNF627 SAP30 SART3 FTSJ3 CTD-2554C21.1 DOLPP1 RAE1 DNASE1L2 SUPT5H CDKN2AIP
FUT2BP CTD-3138B18.4 ZIC4 DDX27 GCC1 ACTRT3 TRA2B TRAM1L1 RP11-74C1.2 PPP4R3B GFRAL USF1 TOE1 DNAI7 LBX2 NOLC1 BTN2A3P ENTR1 CCNK ZMYND19 SCRN1 ARHGAP11B VAV3 NUP50 CYB5D2
PRDM4 UBE2Q1 TEFM RP11-613M10.9 CCDC89 EEF1A1P13 DDX21 UBTFL11 TUBA5P H2BC18 AURKB H2BC6 DNAJC17 TRMT10A ZNF79 CTDP1 RP11-342F17.1 LRRC42 GTF3C4 HOXB4 ZNF646 H2AC12 GPN2 NEMP2 CARD9
ZNF202 SMARCD1 METTL14 GRWD1 DDX56 TBL2 DUSP12 NXT1 ZNF574 SF3B4 RAB4B-EGLN2 YRDC WDR45B RP11-744K17.8 STAU1 MRPL55 RYKP1 AKAP3 METTL1 SF3B2 WASF2 CCND3 NCAPD2 CSNK2A2 ELMO3
BOLA1 UST SDCBP2 SLC66A1 ADNP2 AC008686.1 AMMECR1L SRRT CDCA2 AHSP NEK8 EIF4H FRS2 BTG1 U2AF2 ZNF582 CAPZA1 KCNJ1 SLBP AAR2 POP4 RBMX ZNF416 KPNA2 TRIM26
SAP30BP YY1 SOX3 ABCB5 ILF2 GBX2 RBM15B TAF10 SRSF3 MTCO1P11 PROSER2 CENPO KPNB1 MEX3D NUDT4B NUDT4P2 IWS1 GRM3 NECAP1 ZBTB9 VSIG8 AP3D1 PTBP1 YTHDF2 RCC2
